# import into cell

Organism: Macaca mulatta
Source: Gene Ontology annotations
Aspect: biological process
Further genes annotated only to more specific terms: 468
Evidence codes: IEA electronic annotation

The directed movement of some substance from outside of a cell into a cell. This may occur via transport across the plasma membrane or via endocytosis.

Genes annotated directly: involved in, IEA (8):
- SLC1A1 (solute carrier family 1 member 1)
- SLC1A2 (solute carrier family 1 member 2)
- SLC1A3 (solute carrier family 1 member 3)
- SLC1A4 (solute carrier family 1 member 4)
- SLC1A5 (solute carrier family 1 member 5)
- SLC1A6 (solute carrier family 1 member 6)
- SLC1A7 (solute carrier family 1 member 7)
- TREM2 (triggering receptor expressed on myeloid cells 2)

Identifier: GO:0098657
Parent terms: is a transport
Child terms with annotated genes: neurotransmitter uptake (18); endocytosis (314); long-chain fatty acid import into cell (9); vitamin A import into cell (1); import across plasma membrane (145)
